Organism: Mus musculus
Source: MSigDB 2026.2.Mm, GO molecular function

Members (13):
Gxylt1, Gxylt2, Large1, Large2, Poglut1, Poglut2, Poglut3, Rxylt1, Ugt3a1, Ugt3a2, Xxylt1, Xylt1, Xylt2

Gene list: GOMF_XYLOSYLTRANSFERASE_ACTIVITY
xylosyltransferase activity
Exact source: GO:0042285
